Transcription factor: ZNF564 (zinc finger protein 564)
Species: Homo sapiens
Database: ChEA3 tissue library, retina
Content: genes co-expressed with the factor in samples of this tissue

Co-expressed genes (300):
ZNF544, FSBP, VWA8, RBP3, SYDE2, ULK4, RP3-400B16.2, CEACAM16, SFMBT2, RAD54B, AC007389.1, GUCY2F, CCDC7, ZNF91, TMEM232, TIGD4, SLC4A7, GLUL, AL356053.1, AGTPBP1, CATSPERT, SETD3, OMA1, CCSER1, SLC4A10,
SV2B, DNAAF11, WDR7, CDKL4, STPG2, RP11-667F9.1, PRELID2, TTC39C, CAMSAP1, HIPK3, RIMS2, ZNF782, RP5-1136G13.1, FAM169A, DMD, MAP3K1, BBS9, OR5P3, C3orf18, GUCA1B, RP4-791K14.2, ZNF14, DISC1, ATP6V1A, LRRC37A15P,
PCDH15, R3HCC1, DEF6, IFT70A, ENO1P4, EXOC6, DNAH7, HECTD1, RP11-206L10.8, AIPL1, CFAP47, DNAI7, XIAP, ITPR2, RASSF2, CEP112, NKAPL, TLCD5, SLC25A25, YPEL2, PLA2G12B, TF, TRAJ44, HOOK1, AQP4,
USH2A, ARHGAP12, KRT8P46, PARGP1, FSCN2, PDE8A, KRT18P33, ZDHHC2, C2orf42, FAM149A, ANO2, RALGAPA1, TMED4, SPATA7, ATF7IP2, GNB1, PDE6A, THSD1, PNRC1, HTR4, THSD7B, PIWIL4, PFKFB2, RP11-582E3.4, CACNA1F,
ABHD17B, FAM171B, CRY2, ANKAR, AL513412.1, WBP2NL, ABCD2, SAG, AKR1E2, TRPC1, SH3TC2, DPY19L1P1, RP11-707M1.1, ANKRD12, ZBTB22, CT45A11P, KLHDC1, IMPG1, RP11-382M14.1, DENND4A, SERINC4, LIFR, GPR160, FMN1, TMEM215,
CTD-2521M24.10, TRAJ38, CCSAP, DNAJB14, SNRK, RP11-237P21.1, UNC119, PPP3R1, ABCG1, ZPBP, PHLPP2, SVOPL, ZZZ3, ELSPBP1, RIMS1, KLHL34, SCAPER, RP11-849F2.7, C1orf141, LRRC39, ZBTB46, ZNF800, ZNF394, SOWAHA, BMS1P7,
FABP12, CNKSR2, DDB1, ELOVL4, TRAJ45, EGF, IGSF11, KCNV2, LYST, EVI5, RGS9, CEP192, ABCA4, PDE6B, LPGAT1, DGKE, PRPH2, TRAJ26, GUCY2D, ZNF880, LNP1, TRAJ46, TRAJ39, TASP1, CNGA1,
TRAJ19, MYNN, PLS1, AC011330.5, ACBD5, TMEM67, SPTBN5, RP11-346J10.2, TRAPPC8, GPR37, ROM1, ACSL6, LIN7C, CA2, SERPINI1, SNX29, TMEM196, HMGCLL1, AMFR, TULP4, RPL23AP76, GRK4, RP3-380C13.2, MAN1A2, ARL13B,
DHTKD1, WDR47, FBXL17, DYNC2H1, ARHGAP10, RLBP1, UFSP2, PLCH2, ABCA10, TSPYL1, CCDC87, RNF170, TRAJ48, PPM1B, TRAJ43, CLUL1, PWWP2AP1, ACOX1, RP11-439M15.1, PCCA, TRAJ24, CCDC146, RS1, RP11-235E17.2, TRAJ17,
EXOC4, TRAJ33, WDR20, MINAR1, KCNA5, ARL4D, TRAJ42, ATAD1, KCNH5, CEP44, HACE1, BHLHE23, GDF10, CLCN4, NSFP1, KBTBD3, USP32, SGMS1, SERF1A, C18orf32, EML6, DNAJC5, TRAJ31, SCLT1, RGS18,
OR3A2, ZNF791, TRDN, FUNDC2P3, ZC3H6, LHFPL3, ARSG, RP11-99E15.3, CPE, EXOC8, ANKRD42, SLC1A2, ARMC9, EID2B, C1QL3, TRAJ47, FAM174A, GABRA1, SYNPR, TMEM237, GUCA1A, GABRG1, TTBK2, PLEKHF2, GPR75,
DDC, UBL3, FBXO34, METTL25, RP11-528M18.3, SWT1, CFAP43, RP1, KIAA1614, ARPIN-AP3S2, CDK13, LRRC8B, MPC1, CPLX4, SSX2IP, PPP2R2B, SNTG2, EYS, TTC33, NKIRAS1, CRX, CADM2, HPS5, CARTPT, RHO
